# regulation of gamma-delta T cell differentiation

Organism: Homo sapiens
Source: Gene Ontology annotations
Aspect: biological process
Evidence codes: ISS sequence or structural similarity

Any process that modulates the frequency, rate or extent of gamma-delta T cell differentiation.

Genes annotated directly (1):
- TCF7 (transcription factor 7): involved in, ISS

Further genes annotated to more specific terms (4):
- LEF1 (lymphoid enhancer binding factor 1)
- NCKAP1L (NCK associated protein 1 like)
- SOX13 (SRY-box transcription factor 13)
- SOX4 (SRY-box transcription factor 4)

Identifier: GO:0045586
Synonyms: regulation of gamma-delta T lymphocyte differentiation; regulation of gamma-delta T-cell differentiation; regulation of gamma-delta T-lymphocyte differentiation
Parent terms: is a regulation of T cell differentiation; is a regulation of gamma-delta T cell activation
Regulates: regulates gamma-delta T cell differentiation
Child terms with annotated genes: positive regulation of gamma-delta T cell differentiation (4)
